thin retina outer plexiform layer
Mus musculus, Mouse Genome Informatics, Mammalian Phenotype annotations of single-gene genotypes

reduced thickness of the retinal layer that is the site of synapses between the rods and cones (axons) and the horizontal and bipolar cells (dendrites)

Identifier: MP:0008519
Synonyms: decreased retina OPL thickness; decreased retina outer plexiform layer thickness; decreased retinal OPL thickness; decreased retinal outer plexiform layer thickness; reduced retina OPL thickness; reduced retinal OPL thickness
Parent terms: is a abnormal retina outer plexiform layer morphology

Genes whose perturbation gives this phenotype (27):
- Aifm1 (apoptosis-inducing factor, mitochondrion-associated 1): Aifm1<Hq>/Aifm1<Hq> PMID:12353028; Aifm1<Hq>/Y PMID:12353028
- Asic3 (acid-sensing ion channel 3): Asic3<tm1Pho>/Asic3<tm1Pho> PMID:19117938
- Atoh7 (atonal bHLH transcription factor 7): Atoh7<tm1Gla>/Atoh7<tm1Gla> PMID:15980246
- Cabp4 (calcium binding protein 4): Cabp4<tm1Kpal>/Cabp4<tm1Kpal> PMID:15452577
- Cacna1f (calcium channel, voltage-dependent, alpha 1F subunit): Cacna1f<tm1Ntbh>/Y PMID:16155113; Cacna1f<tm1Ntbh>/Cacna1f<tm1Ntbh> PMID:16155113; Cacna1f<tm1.1Sdie>/Cacna1f<tm1.1Sdie> PMID:24163243; 4 more
- Cacna2d4 (calcium channel, voltage-dependent, alpha 2/delta subunit 4): Cacna2d4<lob>/Cacna2d4<lob> PMID:11053310; Cacna2d4<lob>/Cacna2d4<lob> PMID:16877424
- Crx (cone-rod homeobox): Crx<tvrm65>/Crx<tvrm65> PMID:21052544
- Cwc27 (CWC27 spliceosome-associated protein): Cwc27<em1Bay>/Cwc27<em1Bay> PMID:28285769
- Epor (erythropoietin receptor): Epor<tm1.2Jtp>/Epor<tm1.2Jtp> PMID:32093902
- Erc2 (ELKS/RAB6-interacting/CAST family member 2): Erc2<tm1Toh>/Erc2<tm1Toh> PMID:22933801
- Gja10 (gap junction protein, alpha 10): Gja10<tm2(Hbegf/EGFP)Kwi>/Gja10<+> PMID:22855819
- Irf3 (interferon regulatory factor 3): Irf3<tm1Ttg>/Irf3<tm1Ttg> PMID:31281243
- Large1 (LARGE xylosyl- and glucuronyltransferase 1): Large1<vls>/Large1<vls> PMID:16111892
- Lpcat1 (lysophosphatidylcholine acyltransferase 1): Lpcat1<rd11>/Lpcat1<rd11> PMID:24557352
- Lrp5 (low density lipoprotein receptor-related protein 5): Lrp5<tm1Dgen>/Lrp5<tm1Dgen>
- Ncam1 (neural cell adhesion molecule 1): Ncam1<tm1Cgn>/Ncam1<tm1Cgn> PMID:27103522
- Nphp1 (nephronophthisis 1 (juvenile) homolog (human)): Nphp1<em1Lisu>/Nphp1<em1Lisu> PMID:34415307
- Nphp4 (nephronophthisis 4 (juvenile) homolog (human)): Nphp4<nmf192>/Nphp4<nmf192> PMID:21078623
- Pde6b (phosphodiesterase 6B, cGMP, rod receptor, beta polypeptide): Pde6b<rd1>/Pde6b<rd1> PMID:33539865
- Prom1 (prominin 1): Prom1<tm1.1(DTA)Toko>/Prom1<tm1.1(DTA)Toko> PMID:25414197
- Prph2 (peripherin 2): Prph2<Rd2>/Prph2<Rd2> PMID:7440795
- Rho (rhodopsin): Rho<Tvrm144>/Rho<+> PMID:22183357; Rho<Tvrm144>/Rho<Tvrm144> PMID:22183357
- Syne2 (spectrin repeat containing, nuclear envelope 2): Syne2<cpfl8>/Syne2<cpfl8> PMID:26066746
- Taco1 (translational activator of mitochondrially encoded cytochrome c oxidase I): Taco1<m1Anu>/Taco1<m1Anu> PMID:27319982
- Trim2 (tripartite motif-containing 2): Trim2<Gt(IRESBetageo)11Pgr>/Trim2<Gt(IRESBetageo)11Pgr> PMID:18687884
- Trpm1 (transient receptor potential cation channel, subfamily M, member 1): Trpm1<rd15>/Trpm1<rd15>
- Uchl3 (ubiquitin carboxyl-terminal esterase L3 (ubiquitin thiolesterase)): Uchl3<tm1Tilg>/Uchl3<tm1Tilg> PMID:16816367
